# Rete ridge elongation

Organism: Homo sapiens
Source: Human Phenotype Ontology gene annotations

Increased length of the rete rdiges of the epidermis.

Genes with this phenotype in their diseases (1):
- SPINK5 (serine peptidase inhibitor Kazal type 5): Netherton syndrome (OMIM:256500, 3/3)

Identifier: HP:0034768
Synonyms: Elongation of rete ridges; Rete ridges elongated
Parent terms: is a Abnormal rete ridge morphology
